# TCELL PIIND CALCIUMDEFPTDOWN4X FESKE FIG4

Organism: Homo sapiens
Source: SignatureDB (Staudt laboratory)

Genes (62):
CRYBG1, ANKRD44, BCAR3, CAMK2D, CCL3, CCL4, CD4, CD48, CDK6, CFLAR, CSF1, DAPP1, DUSP6, ELL2, EVI2A, FASLG, FOSL2, GNAS, H3-3B, H2AC6, IL10, IL2, IL4, CXCL8, IMPDH1, JUN, LIF, LTA, MAOA, MAP3K8, MAPK1, MAST4, MBNL1, MDFIC, MIR155HG, MYC, N4BP2, NAMPT, PELI1, PGAM1, PMAIP1, PPP1R15B, PTPN1, QSOX1, RAN, RHOH, SCD, SESN3, SIAH2, SLA, SLAMF1, SNTB2, STARD4, TESK1, TFRC, TMCC2, TNF, UBE2S, USP12, ZBED2, ZCCHC7, ZNF202
